Organism: Homo sapiens
Source: ChEA3, Enrichr query co-occurrence library
Content: the 300 genes that most often appear with the factor in gene lists submitted for enrichment analysis

Co-occurring genes (299):
EGR1, BHLHE40, POLR1B, AURKB, MYC, HOOK2, DDIT4, GDF15, PXDN, POLR1G, NCOA3, RRS1, SERPINB8, FOS, LRIG1, MCM10, PSAT1, ASNS, DUSP5, POPDC1, DUSP6, ENC1, HOOK1, SLC7A5, SMIM29,
PHLDA1, FOSL1, FJX1, STC2, IER3, ID1, JUN, PCDHB16, SGK1, PMAIP1, CDCA7, THBS1, DUSP4, ADM, SOCS2, DDX21, ID3, VSIG2, ID2, PMEPA1, CCND1, DLGAP5, CCDC86, KLF4, DDR2,
FHL2, PHGDH, EXO1, CCN2, MTHFD2, CDC6, CELSR1, GPATCH4, CHEK2, IGFBP3, TRIP13, VCAN, POLR2D, PRNP, NOLC1, PRMT6, LPAR1, CDC25A, CXCL10, CDKN1A, BIRC5, TRIB3, SERPINE2, RND3, CDK1,
MKI67, SLC7A11, ZNF485, BAMBI, CTPS1, ANXA3, NETO2, TXNIP, ERRFI1, MCM6, E2F5, SOX4, MRPS7, NOP16, PDPK1, RRM2, DTL, ABLIM1, PLAU, IFIT2, CCN1, CD44, NIBAN1, MLF2, NOP56,
PTP4A3, ASPM, RGS2, FLNB, ATF3, CPA4, MEST, ANLN, TWNK, PUS7, RRAS2, PKN1, ADAMTS1, PAPSS2, VLDLR, CHEK1, NOC3L, IRS1, SERPINE1, STEAP1, BCAT1, CAV1, PRC1, BRIX1, PPRC1,
DKK1, HHAT, LYAR, CDC7, MCM3, THNSL1, SOX9, TGFBI, ITGA2, NDRG1, CDCA5, EPRS1, PRSS23, KCTD12, FEN1, HJURP, METTL1, RRP12, CXCR4, PUS1, CDCA8, TNFRSF12A, TGIF1, SLC25A21, CHAC1,
CNTN1, NOP2, FGFR1, CEP55, FZD9, CADPS2, GTPBP4, MATN2, RFC4, CLDN1, ABCB1, SLC22A5, CDT1, LRP8, HSPH1, TEAD4, HMOX1, CD83, NEURL1, ADRB2, STMN3, DPYSL2, GEMIN4, CENPF, CITED2,
TRIB1, MCM4, ELOVL6, NRP1, XK, GINS1, NFE2L3, IFIT3, CXCL8, CCNA2, DHCR7, EDN1, SNX10, MCM7, MRPS12, MYB, ETV5, EPHA4, URB2, ESPL1, WDR3, CDKN3, KLF6, PRICKLE1, LMNB1,
TFAM, EPHA2, AURKA, MRTO4, COASY, CHST15, SLC16A9, JUNB, SLC27A2, CCNE2, DLEC1, CKS2, CYP1B1, ANXA1, CHD6, MELTF, PAK1IP1, NEDD4L, ITM2C, DUSP12, VEGFA, WDR43, LGALSL, HELLS, CA2,
CDC20, MGLL, MXI1, KIF5C, EZH2, SYTL2, TOP2A, TNFRSF21, ASS1, POLR1E, CCNG2, PODXL, TMEM97, CCNB1, KIF20A, FAM111B, GINS2, RGS16, COL5A1, B3GALNT1, KIF2C, SLC7A1, INSIG1, UCHL1, CFH,
ZWINT, RPP40, POLE2, FKBP5, ISG20, RAD51AP1, GADD45A, IFI44L, KIF14, PFKFB3, PLAUR, AEN, TIPIN, PPIF, IL7R, SLC2A1, FN1, MRTFA, SLC20A1, TMEM158, PRIM1, B3GNT2, DSCC1, BDNF, EFNA1,
LIMCH1, LPL, MT2A, PFAS, CCL2, VRK1, TUBB2A, PLK2, COA7, GPRC5A, GADD45B, ATP1B1, CEBPB, SLC1A5, PLK1, IRS2, TAGLN, AKAP12, UHRF1, PTX3, TUBB3, WDHD1, MX1, HMGCS1

Transcription factor: ZNF239 (zinc finger protein 239)
